# ethanolamine-phosphate cytidylyltransferase activity

Organism: Candida albicans SC5314
Source: Gene Ontology annotations
Aspect: molecular function
Evidence codes: IBA biological aspect of ancestor

Catalysis of the reaction: CTP + ethanolamine phosphate = diphosphate + CDP-ethanolamine.

Genes annotated directly (1):
- MUQ1 (ethanolamine-phosphate cytidylyltransferase): enables, IBA

Identifier: GO:0004306
Synonyms: CTP:ethanolamine-phosphate cytidylyltransferase activity; phosphoethanolamine cytidylyltransferase activity
Parent terms: is a cytidylyltransferase activity
